Set: Angiofibroma
Species: Homo sapiens
Database: Enrichr library DisGeNET
Set type: genes associated with a disease
Resource: https://www.disgenet.org

Genes (28):
TSHZ1, AXIN2, LHCGR, AHR, CCL2, TIMP1, TIMP2, TSC2, RPS6, CDKN1B, H19, AURKA, NCOA2, IGF2, MTOR, CDKN1A, MEN1, CDKN2C, SPARC, TSC1, CTCFL, CDKN2B, MMP9, EREG, MDM2,
ESR1, STAT6, AHRR
